# dihydropyrimidine dehydrogenase (NAD+) complex

Organism: Escherichia coli K-12
Source: Gene Ontology annotations
Aspect: cellular component
Evidence codes: IDA direct assay

A heteromultimeric complex capable of dihydropyrimidine dehydrogenase (NAD+); in E. coli, composed of PreA and PreT.

Genes annotated directly (2):
- preA (dihydropyrimidine dehydrogenase (NAD(+)) subunit PreA): part of, IDA PMID:34097066
- preT (dihydropyrimidine dehydrogenase (NAD(+)) subunit PreT): part of, IDA PMID:34097066

Identifier: GO:0140690
Parent terms: is a oxidoreductase complex
